Gene list: Trihexosylceramide (d18:1/26:1(17Z))
Species: Homo sapiens
Database: Harmonizome dataset HMDB Metabolites of Enzymes
Link: http://www.hmdb.ca/metabolites/HMDB04884
Set type: metabolite
Association: protein-metabolite associations by manual literature curation
Measurement: association by literature curation

Genes (62):
- A4GALT (alpha 1,4-galactosyltransferase (P1PK blood group))
- ABCA7 (ATP binding cassette subfamily A member 7)
- ACER1 (alkaline ceramidase 1)
- ACER2 (alkaline ceramidase 2)
- ASAH1 (N-acylsphingosine amidohydrolase 1)
- ASAH2 (N-acylsphingosine amidohydrolase 2)
- ASAH2B (N-acylsphingosine amidohydrolase 2B)
- B3GALNT1 (beta-1,3-N-acetylgalactosaminyltransferase 1 (Globoside blood group))
- B3GALT5 (beta-1,3-galactosyltransferase 5)
- B3GNT5 (UDP-GlcNAc:betaGal beta-1,3-N-acetylglucosaminyltransferase 5)
- CD1A (CD1a molecule)
- CD1B (CD1b molecule)
- CD1C (CD1c molecule)
- CD1D (CD1d molecule)
- CD1E (CD1e molecule)
- CERS1 (ceramide synthase 1)
- CERS5 (ceramide synthase 5)
- CERT1 (ceramide transporter 1)
- CPTP (ceramide-1-phosphate transfer protein)
- ENPP7 (ectonucleotide pyrophosphatase/phosphodiesterase 7)
- GALC (galactosylceramidase)
- GBA1 (glucosylceramidase beta 1)
- GBA2 (glucosylceramidase beta 2)
- GBGT1 (globoside alpha-1,3-N-acetylgalactosaminyltransferase 1 (FORS blood group))
- GLA (galactosidase alpha)
- GLTP (glycolipid transfer protein)
- GLTPD2 (glycolipid transfer protein domain containing 2)
- GM2A (ganglioside GM2 activator)
- GPAA1 (glycosylphosphatidylinositol anchor attachment 1)
- HEXA (hexosaminidase subunit alpha)
- HEXB (hexosaminidase subunit beta)
- KLRB1 (killer cell lectin like receptor B1)
- LBP (lipopolysaccharide binding protein)
- NPC2 (NPC intracellular cholesterol transporter 2)
- PIGA (phosphatidylinositol glycan anchor biosynthesis class A)
- PIGB (phosphatidylinositol glycan anchor biosynthesis class B)
- PIGC (phosphatidylinositol glycan anchor biosynthesis class C)
- PIGF (phosphatidylinositol glycan anchor biosynthesis class F)
- PIGG (phosphatidylinositol glycan anchor biosynthesis class G (EMM blood group))
- PIGH (phosphatidylinositol glycan anchor biosynthesis class H)
- PIGK (phosphatidylinositol glycan anchor biosynthesis class K)
- PIGL (phosphatidylinositol glycan anchor biosynthesis class L)
- PIGM (phosphatidylinositol glycan anchor biosynthesis class M)
- PIGN (phosphatidylinositol glycan anchor biosynthesis class N)
- PIGO (phosphatidylinositol glycan anchor biosynthesis class O)
- PIGP (phosphatidylinositol glycan anchor biosynthesis class P)
- PIGQ (phosphatidylinositol glycan anchor biosynthesis class Q)
- PIGS (phosphatidylinositol glycan anchor biosynthesis class S)
- PIGT (phosphatidylinositol glycan anchor biosynthesis class T)
- PIGU (phosphatidylinositol glycan anchor biosynthesis class U)
- PIGV (phosphatidylinositol glycan anchor biosynthesis class V)
- PIGW (phosphatidylinositol glycan anchor biosynthesis class W)
- PIGX (phosphatidylinositol glycan anchor biosynthesis class X)
- PIGY (phosphatidylinositol glycan anchor biosynthesis class Y)
- PIGZ (phosphatidylinositol glycan anchor biosynthesis class Z (Gwada blood group))
- PLEKHA8 (pleckstrin homology domain containing A8)
- PLEKHA8P1 (pleckstrin homology domain containing A8 pseudogene 1)
- SMPD1 (sphingomyelin phosphodiesterase 1)
- SMPD2 (sphingomyelin phosphodiesterase 2)
- SMPD3 (sphingomyelin phosphodiesterase 3)
- SMPD4 (sphingomyelin phosphodiesterase 4)
- UGCG (UDP-glucose ceramide glucosyltransferase)
